Organism: Aspergillus nidulans FGSC A4
Source: Gene Ontology annotations
Aspect: biological process
Evidence codes: IBA biological aspect of ancestor; IEA electronic annotation

Genes annotated directly (1):
- ANIA_09529 (DUF1183 domain protein): involved in, IBA; IEA

GO term: regulation of store-operated calcium entry
Any process that modulates the frequency, rate or extent of store-operated calcium entry.
Identifier: GO:2001256
Synonyms: regulation of capacitative calcium entry; regulation of SOCE; regulation of store-operated calcium import
Parent terms: is a regulation of calcium ion transport
Regulates: regulates store-operated calcium entry
